microRNA set: chr1 3433759 3434864
Species: Gallus gallus
Database: miEAA, miRBase Cluster precursor

microRNAs (2):
gga-mir-29a, gga-mir-29b-1
